metallopeptidase activity
Candida tropicalis MYA-3404, Gene Ontology annotations

Catalysis of the hydrolysis of peptide bonds by a mechanism in which water acts as a nucleophile, one or two metal ions hold the water molecule in place, and charged amino acid side chains are ligands for the metal ions.

Identifier: GO:0008237
Parent terms: is a peptidase activity
Child terms with annotated genes: metalloendopeptidase activity (19); metalloexopeptidase activity (6)
Aspect: molecular function
Evidence codes: IEA electronic annotation

Genes annotated directly: enables, IEA (8):
- CTRG_02769 (uncharacterized protein)
- CTRG_00280 (M20 family metallopeptidase)
- CTRG_00287 (M20 family metallopeptidase)
- CTRG_00219 (uncharacterized protein)
- CYM1 (Cym1p)
- LKH1 (bifunctional aminopeptidase/epoxide hydrolase)
- CTRG_02571 (metalloendopeptidase)
- APE2 (metallo-aminopeptidase)

Further genes annotated to more specific terms (21):
- AFG3 (AAA family ATPase)
- CTRG_03767 (methionine aminopeptidase)
- CTRG_01134 (m-AAA protease subunit)
- CTRG_05751 (uncharacterized protein)
- CTRG_06129 (ubiquinol--cytochrome-c reductase subunit)
- CTRG_03920 (metalloendopeptidase)
- STE23 (metalloendopeptidase)
- CTRG_01763 (putative metalloprotease)
- MAS2 (mitochondrial-processing protease subunit alpha)
- AXL1 (Axl1p)
- QCR2 (ubiquinol--cytochrome-c reductase subunit 2)
- CTRG_03844 (uncharacterized protein)
- STE24 (zinc metalloprotease)
- MAS1 (Mas1p)
- CTRG_02746 (methionine aminopeptidase)
- CTRG_05122 (uncharacterized protein)
- PRD1 (metalloendopeptidase)
- CTRG_02123 (uncharacterized protein)
- CTRG_05138 (M48 family metallopeptidase)
- CTRG_03003 (metalloendopeptidase)
- ECM14 (putative metallocarboxypeptidase)
